Organism: Homo sapiens
Source: ChEA3 tissue library, upper GI
Content: genes co-expressed with the factor in samples of this tissue

Co-expressed genes (300):
OR7E154P LCE2B CCNB2P1 CAV3 RP11-196I18.3 RSL24D1P8 SALL4P5 RP11-641C17.2 RP11-553N16.1 RP3-417G15.1 RP11-632K20.7 RP11-777F6.3 WI2-89927D4.1 NAP1L1P3 ASPA ZNF398 LRRK2 RP11-686D22.3 CTC-260E6.9 HOMER3 PDE6A RPS7P5 PVRIG CTD-2369P2.10 RPL17P33
ROM1 HS6ST2 KIF7 RP11-169K16.8 SEC63P1 CWC27 SOWAHC LIX1L ANKS1A UBQLN4 UNGP1 CNPY1 GINS3 RP11-333E13.4 RP4-583P15.15 CT45A7 RPL35AP35 SLC2A13 POGK CNTN2 RFC1 ALKBH6 ZNF514 C9orf72 RBP7
RP13-608F4.5 CNIH1 MAP3K7 NEXN H2BC27P LIAT1 NMD3P1 DUTP8 RP11-317G22.2 SNRPCP8 SRP72P2 RP11-200A13.2 TLE1P1 FKBP15 SBDSP1 MBNL2 HGSNAT HECTD2 CCN1 SUCLG2 CTD-3035D6.1 MRPS17P1 RP11-463O9.1 PSMA2P3 FAM117A
IGFL2 LSM12 CALHM1 ACSS3 FAM227B ZNG1B SPARC EIF2S3B NUS1 FOXP2 COL13A1 AP000721.4 TYW1B HERC2P3 BAAT SPARCL1 RCN2 KHNYN RP11-1277A3.2 INHBE PLAC9 STEAP1B RIDA UFM1 ALG10B
AC073551.1 ST6GALNAC3 SNRPD1 PRCD CRY1 AZIN2 MESP2 TMEM98 HUS1 RPL36AP51 CYP4F62P GEMIN5 OR7E29P PRPF38B RNF168 C5 COQ6 RPL11P5 FPGT IQSEC2 DNAJB9 BIN3 RP11-75A9.3 MAP2K6 SSX5
RPS23P7 L1TD1 INKA1 SSPN PLPP5 EEF1B2P7 CYP20A1 ZNF548 PRADC1 AEBP2 RARS2 VSTM4 ZNRF1 TRPC3 CEACAM22P PDLIM3 B4GALT7 ZNF891 LOXL1 DMBT1L1 METTL15 SPDYE1 PREPL TAS2R18P ECH1
AL592183.1 SMTNL2 MYOZ3 HNRNPA0 SECISBP2L DDX52 RP11-404P21.8 FKBPL RPS24P8 SPDYE12 ITPR1 RP11-1023L17.2 RPL9P2 LIN7A PDE6B CTD-2503O16.1 AASDH CDH12P1 CDH12P3 RP11-974F13 RP11-974F13.1 GOLGA6L5P LIG3 SEMA5A ANAPC10P1
P3H1 KLHL23 RPS5P2 RPL7P20 RPL22P22 FSD1L TACR1 EDIL3 AMD1P3 PRKAA1 SMC2 GUSBP5 EDNRA NPM1P17 NGF AC074019.2 TP53BP2 NBL1 PEX1 BCL2L14 RP11-278J20.2 RP4-612B15.2 AC007969.5 RCBTB2 CSTF2
ZNF613 SP110 DPH2 AC009060.2 USP48 STRIP2 RPL29P30 RP11-80I15.1 RP11-490K7.4 MTND4P32 RNF31 RPL10AP1 PCDHB18P SUMF1 RLIG1 RDH8 ZNF621 TET1 ZNF736P9Y GPHN LZTS1 NCOR1 CDH12P4 SMARCA1 LZIC
HSPB1P1 HAX1 TERB2 GPRASP1 B4GALT4 GALK1 SCAI SLIT2 RPL34P26 BRF2 EMC9 RP11-548N1.1 RNF14 TYW2 OR13I1P PSMG1 CD83 RP11-90D4.4 SASS6 RP11-1070B7.1 TMTC2 GINS2 CEP135 LHFPL2 ZCCHC17
CPNE3 ZNF649 AC004381.6 PHF12 ERG28 RPSAP21 DUSP16 RP11-465B22.3 VEGFC GABPA ZNF117 RP11-242C24.2 SMYD2 SDHD UBL7 RP11-214N15.5 ARSJ KLHL15 SYCP3 NPIPP1 VPS54 TSHZ2 FKBP14 LAG3 LAMA1
RPL23AP46 BACH1 RIN3 NBPF10 UBA3 BRINP3 TMEM263 POLA1 LSM12P1 OR2A42 MYPOP CCDC85A ENKD1 STAM2 FAM133B GOLPH3L PCGF1 BRCA2 RP11-259P15.1 SGCD SEPTIN7P2 KARS1 AC007875.2 HMGN2P15 TRABD2B

Transcription factor: ZNF385B (zinc finger protein 385B)
